Kinase: DYRK1A (dual specificity tyrosine phosphorylation regulated kinase 1A)
Species: Homo sapiens
Database: KEA3, PhosphoSitePlus 2021 library
Content: substrates from PhosphoSitePlus

Substrates (17):
- AMPH (amphiphysin)
- CCND1 (cyclin D1)
- CCNL2 (cyclin L2)
- CDKL5 (cyclin dependent kinase like 5)
- DNM1 (dynamin 1)
- DYRK1A (dual specificity tyrosine phosphorylation regulated kinase 1A)
- FOXO1 (forkhead box O1)
- GLI1 (GLI family zinc finger 1)
- LIN52 (lin-52 DREAM MuvB core complex component)
- MAPT (microtubule associated protein tau)
- NFATC1 (nuclear factor of activated T cells 1)
- POLR2A (RNA polymerase II subunit A)
- RCAN1 (regulator of calcineurin 1)
- SF3B1 (splicing factor 3b subunit 1)
- SNCA (synuclein alpha)
- SPRY2 (sprouty RTK signaling antagonist 2)
- TP53 (tumor protein p53)
